GO term: regulation of type B pancreatic cell proliferation
Species: Homo sapiens
Database: Gene Ontology annotations
Description: Any process that modulates the frequency, rate or extent of type B pancreatic cell proliferation.
Identifier: GO:0061469
Parent terms: is a regulation of epithelial cell proliferation
Regulates: regulates type B pancreatic cell proliferation
Child terms with annotated genes: negative regulation of type B pancreatic cell proliferation (1); positive regulation of type B pancreatic cell proliferation (2)
Aspect: biological process
Evidence codes: IEA electronic annotation; ISS sequence or structural similarity

Genes annotated directly (5):
- ERRFI1 (ERBB receptor feedback inhibitor 1): involved in, IEA
- NR4A3 (nuclear receptor subfamily 4 group A member 3): involved in, ISS
- SGPP2 (sphingosine-1-phosphate phosphatase 2): involved in, ISS; IEA
- NR1D1 (nuclear receptor subfamily 1 group D member 1): involved in, ISS; IEA
- NR4A1 (nuclear receptor subfamily 4 group A member 1): involved in, ISS

Further genes annotated to more specific terms (3):
CARTPT, NUPR1, PTPRN
